# hsa00230 Purine metabolism

Organism: Homo sapiens
Source: miEAA, miRWalk Pathways mature

microRNAs (122):
hsa-miR-98-5p, hsa-miR-183-5p, hsa-miR-125b-5p, hsa-miR-15a-5p, hsa-miR-877-3p, hsa-miR-375-3p, hsa-miR-217-5p, hsa-miR-331-3p, hsa-miR-454-3p, hsa-miR-221-3p, hsa-miR-330-3p, hsa-miR-29a-3p, hsa-miR-3187-3p, hsa-miR-99a-5p, hsa-miR-143-3p, hsa-miR-320a-3p, hsa-miR-192-5p, hsa-miR-186-5p, hsa-miR-155-5p, hsa-miR-769-5p, hsa-miR-34a-5p, hsa-miR-182-5p, hsa-miR-100-5p, hsa-miR-3176, hsa-miR-10a-5p,
hsa-miR-30a-5p, hsa-miR-1180-3p, hsa-miR-99a-3p, hsa-miR-29b-3p, hsa-miR-93-5p, hsa-miR-324-3p, hsa-miR-92a-3p, hsa-miR-96-5p, hsa-miR-17-3p, hsa-let-7a-5p, hsa-miR-142-3p, hsa-miR-130b-5p, hsa-miR-935, hsa-miR-484, hsa-let-7b-5p, hsa-miR-148b-3p, hsa-miR-17-5p, hsa-miR-27a-3p, hsa-miR-365a-5p, hsa-miR-378a-5p, hsa-miR-330-5p, hsa-miR-296-3p, hsa-miR-122-5p, hsa-miR-744-5p, hsa-miR-133b,
hsa-miR-340-5p, hsa-miR-421, hsa-miR-28-5p, hsa-miR-376a-5p, hsa-miR-19b-3p, hsa-miR-1-3p, hsa-miR-193a-3p, hsa-miR-374a-3p, hsa-miR-423-5p, hsa-miR-24-3p, hsa-miR-193b-3p, hsa-miR-769-3p, hsa-miR-33b-5p, hsa-miR-21-5p, hsa-miR-1296-5p, hsa-miR-16-5p, hsa-let-7e-5p, hsa-miR-324-5p, hsa-miR-26a-5p, hsa-miR-103a-3p, hsa-miR-18a-5p, hsa-miR-23b-3p, hsa-miR-10b-5p, hsa-miR-125a-3p, hsa-miR-425-5p,
hsa-miR-15b-5p, hsa-miR-339-5p, hsa-miR-30b-5p, hsa-miR-146a-5p, hsa-miR-939-5p, hsa-miR-30d-5p, hsa-let-7g-5p, hsa-miR-215-5p, hsa-miR-1301-3p, hsa-miR-20a-5p, hsa-miR-335-5p, hsa-miR-18a-3p, hsa-miR-7-5p, hsa-miR-505-3p, hsa-miR-130b-3p, hsa-miR-615-3p, hsa-miR-125a-5p, hsa-miR-326, hsa-miR-342-3p, hsa-let-7d-5p, hsa-miR-222-3p, hsa-miR-1229-3p, hsa-miR-1260b, hsa-miR-197-3p, hsa-miR-365a-3p,
hsa-miR-652-3p, hsa-let-7i-5p, hsa-miR-128-3p, hsa-miR-1268a, hsa-miR-877-5p, hsa-miR-133a-3p, hsa-miR-423-3p, hsa-miR-196a-5p, hsa-miR-450b-5p, hsa-miR-93-3p, hsa-miR-23a-3p, hsa-miR-30c-5p, hsa-miR-378a-3p, hsa-miR-328-3p, hsa-miR-124-3p, hsa-miR-625-5p, hsa-miR-26b-5p, hsa-let-7c-5p, hsa-miR-149-5p, hsa-miR-766-3p, hsa-miR-455-3p, hsa-miR-346
